regulation of post-transcriptional gene silencing
Drosophila melanogaster, Gene Ontology annotations

Any process that modulates the frequency, rate or extent of the inactivation of gene expression by a posttranscriptional mechanism.

Identifier: GO:0060147
Synonyms: regulation of posttranscriptional gene silencing
Parent terms: is a regulation of gene expression
Regulates: regulates post-transcriptional gene silencing
Child terms with annotated genes: positive regulation of post-transcriptional gene silencing (5); negative regulation of post-transcriptional gene silencing (9); regulation of post-transcriptional gene silencing by regulatory ncRNA (14)
Aspect: biological process
Evidence codes: IEA electronic annotation

Genes annotated directly (1):
- CG3520 (uncharacterized protein): involved in, IEA

Further genes annotated to more specific terms (15):
mael, EloC, me31B, tud, aub, lncRNA:marge, UbcE2M, EloB, Dora, Tailor, CG11342, Mov10, lin-28, Rox8, Cul3
